# Human adenovirus 6 peripentonal hexon-associated pIIIa protein (gene: L1)

Organism: Homo sapiens
Source: Enrichr library Virus-Host PPI P-HIPSTer 2020
Set type: human proteins that interact, or are predicted to interact, with a virus or viral protein
Resource: http://phipster.org/

Genes (20):
- APP (amyloid beta precursor protein)
- ATM (ATM serine/threonine kinase)
- BAG3 (BAG cochaperone 3)
- BRCA1 (BRCA1 DNA repair associated)
- CTNNB1 (catenin beta 1)
- EP300 (EP300 lysine acetyltransferase)
- ESR1 (estrogen receptor 1)
- GRB2 (growth factor receptor bound protein 2)
- HSPA4 (heat shock protein family A (Hsp70) member 4)
- SFN (stratifin)
- SRC (SRC proto-oncogene, non-receptor tyrosine kinase)
- STAT1 (signal transducer and activator of transcription 1)
- STAT3 (signal transducer and activator of transcription 3)
- UBC (ubiquitin C)
- YWHAB (tyrosine 3-monooxygenase/tryptophan 5-monooxygenase activation protein beta)
- YWHAE (tyrosine 3-monooxygenase/tryptophan 5-monooxygenase activation protein epsilon)
- YWHAG (tyrosine 3-monooxygenase/tryptophan 5-monooxygenase activation protein gamma)
- YWHAH (tyrosine 3-monooxygenase/tryptophan 5-monooxygenase activation protein eta)
- YWHAQ (tyrosine 3-monooxygenase/tryptophan 5-monooxygenase activation protein theta)
- YWHAZ (tyrosine 3-monooxygenase/tryptophan 5-monooxygenase activation protein zeta)
